Organism: Homo sapiens
Source: Harmonizome dataset DepMap CRISPR Gene Dependency
Set type: cell line
Association: gene-cell line associations by sensitivity of cell line to gene knockdown
Measurement: relative cell proliferation

Genes (542):
MRNIP, PHRF1, PEMT, OR52K1, SLC23A1, PTPRT, FAM153A, UEVLD, OLFML2A, SPACA1, C5orf63, LRRC8B, PDILT, PEX5L, ASCL2, KHDRBS2, TNFRSF14, REM2, CYB5R5, SUSD5, STEAP4, UGT1A4, TNS1, POMT2, SLA2,
ERICH1, ANGPT4, ROBO4, WNT11, UNC80, NRIP3, OSR1, TNFRSF1A, ART1, BRINP1, GRM4, PTPN13, CARF, ZNF490, PTPDC1, TBX5, CLVS2, CAPN7, PTPN9, WIPF3, RNASE6, PTPRZ1, SPANXN5, EID1, SLAIN1,
ANO1, SCAF8, EFEMP1, ST6GAL1, MED13, UNC13D, PRSS16, TEX55, PRM2, SLC1A5, SLAMF8, CES1, KLF4, CAMKK2, UBXN4, ZNF284, OR8H3, ANKRD35, S100A4, STING1, KIF4B, CAMK2N1, MAPK8IP3, SERPINB2, MMP9,
AGAP3, SLC15A2, DGUOK, DENND2B, CSRP3, TBXAS1, CPLX3, TEF, ZNF428, ABCD2, RALY, ZNF521, SAT1, ARRB1, TAFA1, PRELP, ZNF532, KRT23, PDE7B, SNX29, JAKMIP3, SPATA6, TMEM25, TRIP12, FAM53B,
SCN9A, WDFY2, RAB11FIP5, UBXN2A, HOXA3, CERS6, NLRC5, PCDH20, SCGB1D1, ALOX5AP, ABCB11, KHDRBS3, RETSAT, SEPTIN8, HBB, CMTM2, KCNG1, SLC17A9, MPST, NRN1L, KISS1, NET1, CELA3A, RGS20, CLDN10,
OVOL2, ADGRG3, SBF2, CYLC2, PCDH11X, RNF182, ZNF655, MDH2, LMTK3, BICRAL, TMEM132E, DENND1A, KRT37, TCF7L2, GNG8, RETNLB, FADS2, KRT84, PTGR3, PHKB, SPATA31A1, NME6, ANAPC7, FMNL2, GOT1,
CAMK1G, OR10T2, SLC13A2, GRK6, PLA2G4E, TMA7, RNASE9, ZNF737, SPTBN2, FASTKD4, ZDHHC24, TUSC3, CXCL9, PLEKHO2, RTL10, MMP1, CHD5, KLRC3, ACBD4, MAEL, TLDC2, PSG6, SCD5, BRSK2, NPR2,
EPHA1, HDGFL2, ZSWIM3, RSPO4, CILP, ABCC8, ANXA9, ZNF394, PLAAT5, TUBB2B, WNT2B, LOC105375355, ZNF419, KCNC2, MAPK1IP1L, CD1E, PLEKHN1, VSTM1, FOXI1, MARCKSL1, AKAP4, ZNF662, GRIN2A, ASB14, LCE6A,
PRR19, IST1, GPT2, GRM5, GIMAP4, AGBL1, HORMAD1, NMNAT2, FAM185A, AGAP1, CDH20, TMEM9B, TLE3, CTNNB1, INHBB, PLA2G4B, KCND3, ATF7IP2, ACOX2, PGRMC2, IL2, BEND6, MAPT, TNFRSF17, KRT78,
AFTPH, WFDC3, CBLN1, NEXN, B3GNT7, GOLGA2, C11orf58, CHRD, ATP2B1, PKD1L1, STK11, MYBPH, TMEM171, NEK8, TEX19, RAC3, ESCO1, VSIG8, RPS6KL1, TENM3, SOST, PHLPP1, LHX2, MSRB3, P2RY10,
GSTA3, FOXQ1, RNASE1, TYW1, SLC5A9, OR6C68, SCO2, NPAS4, C1QTNF4, BICD2, CMSS1, CDH23, DAPK2, STAB1, LYSMD1, AP5S1, GRM1, TANC2, GALNT1, ABCB5, OR4C13, HECTD2, WASHC2C, PDHB, ANKEF1,
SVIL, BTN3A3, ZNF660, PRKACG, IRX1, KRTAP19-3, ALAD, PHC1, DLGAP4, SLC16A1, ASIC4, COL4A3, MRGPRG, HNRNPAB, PAX2, KNG1, ST8SIA2, LOXL2, SLX9, PRR16, ID4, RUNX1, CHD6, CYP4F22, PKLR,
TNN, TAFA3, SOX9, IL24, TYR, TNR, MS4A2, SAFB2, TPST1, PTK6, CCDC69, POMK, SLC8B1, TMCC2, MAGEB4, CCDC14, MUC6, CD22, TCEAL8, CDC50B, SLC1A7, OR10Z1, AKR1B1, HIP1, KRABD5,
FAM186A, FKBP10, DERA, METTL22, ALDOB, DRAXIN, ELOA, KLHL27, NPFFR1, TMPRSS12, RPRD2, C5, ARMCX6, IL34, PIPOX, SLC6A6, SH3BP2, ADGRL4, KLHL1, KRTAP4-8, OR51E1, ARL2BP, FCRL3, ARF6, TSPYL5,
RPA4, GSG1, BANF2, TMPRSS9, ZBTB4, SORBS3, PET117, NDUFA10, GPAT2, TPM3, FUT9, ACSM2B, RARG, TG, BEND7, CCL20, ARHGAP23, MBD5, SERPINA3, ROBO1, KIF21B, APLP2, SFI1, SSX2IP, FGFR2,
RUBCNL, STAT2, TRMT10B, CTSL, SDCCAG8, DNAH11, POTEH, GBX1, CROCC, MYL4, ARMC3, ITPRID1, SLC31A2, SERPINA7, PLEKHA7, KAT2B, KPNA2, CHSY3, PIF1, SRD5A3, EPAS1, ACSM1, FKBP8, KCNIP1, LCN12,
TMEM230, ENTREP1, PRRX1, KIFBP, SERTAD1, ABCA7, H2AZ2, OR1J2, GCG, TSPAN17, ADNP, OR9A4, NDUFB2, MEI4, FAM110B, ACRV1, SIGLEC11, DSE, OR9G4, DIRAS2, RPH3A, OR6P1, LRRC37B, REEP1, PNMA8A,
ZNF608, FASTKD5, MRPS18C, LCE3B, CRNN, HCST, COA3, AGAP9, TMEM86B, SPMIP7, LGSN, NAB2, MMP2, PROCA1, PSPH, CNGB1, CARMIL1, ILDR2, GHRL, DET1, OR13F1, KCNT2, ZDHHC9, SEMA7A, AARSD1,
UBTD1, NMUR2, SCOC, OR2S2, ACSM4, TCF21, MED15, CRTC2, TUBA3E, C5AR1, XKR6, TOGARAM2, LIPC, FBXW7, SLC22A8, TRAPPC3L, MRPL52, GRM3, NDUFV2, VTCN1, REG1A, GATAD2B, STARD9, COA6, KCNK12,
ADGRL3, ALPK1, ZBTB49, CYB561, CACHD1, SYNC, SIRPB2, CEACAM7, SFXN5, STAP1, FRAT2, APOA1, DDIT4L, CPT2, UBE2G1, MRPL51, SLC18A2, MICOS13, CXCL11, RBPMS2, HSP90AB1, TFAP2D, SCGB2A2, HAGHL, FUT6,
ATP2B2, MKKS, ABCB4, ZMYND8, PLTP, MED25, TRAPPC6A, IGF2, POLD4, DPPA5, IRS2, TPSAB1, MRTFA, CNBP, BTNL8, MRPL40, ENTPD1, BEX4, DLD, OR7G2, OR8A1, LRRC32, POF1B, UBE2E2, VOPP1,
PARP6, JAK3, TBC1D17, C6orf89, ZNF257, FBN1, MCHR2, ARHGEF28, TPSG1, TTC16, F2RL2, MKS1, ATP5PO, FNIP2, AKAP7, BAAT, ZNF583

Set: GSS
glutathione synthetase. Glutathione is important for a variety of biological functions, including protection of cells from oxidative damage by free radicals, detoxification of xenobiotics, and membrane transport. The protein encoded by this gene functions as a homodimer to catalyze the second step of glutathione biosynthesis, which is the ATP-dependent conversion of gamma-L-glutamyl-L-cysteine to glutathione. Defects in this gene are a cause of glutathione synthetase deficiency. [provided by RefSeq, Jul 2008] (NCBI Entrez Gene Database, 2937)
Link: https://depmap.org/portal/cell_line/ACH-000746
